# positive regulation of helicase activity

Organism: Homo sapiens
Source: Harmonizome dataset GO Biological Process Annotations 2023
Set type: biological process
Association: gene-biological process associations from curated gene annotations
Measurement: association by literature curation

Any process that activates or increases the activity of a helicase. (Gene Ontology, GO_0051096)

Genes (7):
- GTF2H2 (general transcription factor IIH subunit 2)
- POT1 (protection of telomeres 1)
- SSBP1 (single stranded DNA binding protein 1)
- MSH6 (mutS homolog 6)
- MSH2 (mutS homolog 2)
- MSH3 (mutS homolog 3)
- CHTOP (chromatin target of PRMT1)

Link: http://amigo.geneontology.org/amigo/term/GO_0051096
